negative regulation of apoptotic signaling pathway
Mus musculus, miEAA, miRPathDB GO Biological process mature

microRNAs (3):
- mmu-miR-16-5p
- mmu-miR-503-5p
- mmu-miR-664-3p
